DNA-templated transcription open complex formation
Rattus norvegicus, Gene Ontology annotations

Any process involved in the melting of the DNA hybrid of the core promoter region within the transcriptional closed complex of an RNA polymerase preinitiation complex (PIC) to produce an open complex where the DNA duplex around the transcription initiation site is unwound to form the transcription bubble.

Identifier: GO:0001112
Synonyms: DNA-dependent transcriptional open complex formation; DNA-templated transcriptional open complex formation
Parent terms: is a protein-DNA complex remodeling; part of DNA-templated transcription initiation
Aspect: biological process
Evidence codes: ISO sequence orthology

Genes annotated directly (1):
- Taf8 (TATA-box binding protein associated factor 8): acts upstream of or within, ISO
